regulation of synaptic signaling by nitric oxide
Rattus norvegicus, Gene Ontology annotations

Any process that modulates the frequency, rate or extent of synaptic signaling by nitric oxide.

Identifier: GO:0150045
Parent terms: is a regulation of cell communication; is a regulation of signaling
Regulates: regulates synaptic signaling by nitric oxide
Aspect: biological process
Evidence codes: EXP inferred from experiment; IDA direct assay; IMP mutant phenotype

Genes annotated directly (2):
- Ror2 (receptor tyrosine kinase-like orphan receptor 2): involved in, IDA (occurs in glutamatergic synapse; occurs in hippocampal formation) PMID:26311509; IMP (occurs in glutamatergic synapse; occurs in hippocampal formation) PMID:26311509
- Wnt5a (Wnt family member 5A): involved in, EXP (occurs in Schaffer collateral - CA1 synapse) PMID:26311509; EXP (occurs in glutamatergic synapse; occurs in hippocampal formation) PMID:26311509; IDA (occurs in Schaffer collateral - CA1 synapse) PMID:26311509; IDA (occurs in glutamatergic synapse; occurs in hippocampal formation) PMID:26311509
